Organism: Canis lupus familiaris
Source: Gene Ontology annotations
Aspect: molecular function
Evidence codes: IBA biological aspect of ancestor; IEA electronic annotation

Genes annotated directly (2):
- IARS1 (isoleucyl-tRNA synthetase 1): enables, IEA; IBA
- IARS2 (isoleucyl-tRNA synthetase 2, mitochondrial): enables, IEA; IBA

GO term: isoleucine-tRNA ligase activity
Catalysis of the reaction: L-isoleucine + ATP + tRNA(Ile) = L-isoleucyl-tRNA(Ile) + AMP + diphosphate + 2 H+.
Identifier: GO:0004822
Synonyms: isoleucyl-tRNA synthetase activity
Parent terms: is a aminoacyl-tRNA ligase activity
